Organism: Mus musculus
Source: Enrichr library MGI Mammalian Phenotype 2017
Set type: genes associated with a phenotype

Genes (13):
Ntrk2, Ntrk1, Tfap2a, Ntrk3, Phox2a, Bdnf, Mecom, Phox2b, Mycn, Pou4f1, Tcof1, Ntf3, Efnb2

Gene set: MP:0001093 small trigeminal ganglion
